# PMC9246917-NIHMS1797224-supplement-Supplementary Tables.pdf-34-HES6 HES6

Organism: Homo sapiens
Source: Enrichr library Rummagene transcription factors
Set type: gene sets mined from supplementary tables of open-access papers
Resource: https://rummagene.com/

Genes (21):
BNIP3, CREG1, GPX4, H1-0, H1-1, H1-10, HAND2, HMGB1, HMGB2, MRGBP, MSC, MXD4, NPM2, PSMD9, RAN, RBPMS, SAP30, SRSF2, TAF10, TAF11, TLE5

Study: PMC9246917
